Organism: Homo sapiens
Source: Harmonizome dataset HPO Gene-Disease Associations
Set type: phenotype
Association: gene-phenotype associations by mapping disease genes to disease phenotypes
Measurement: association by data aggregation

Genes (12):
- C4A (complement C4A (Chido/Rodgers blood group))
- HLA-B (major histocompatibility complex, class I, B)
- IL10 (interleukin 10)
- IL12RB2 (interleukin 12 receptor subunit beta 2)
- IL23R (interleukin 23 receptor)
- MEFV (MEFV innate immunity regulator, pyrin)
- NOD2 (nucleotide binding oligomerization domain containing 2)
- PSTPIP1 (proline-serine-threonine phosphatase interacting protein 1)
- STAT4 (signal transducer and activator of transcription 4)
- STING1 (stimulator of interferon response cGAMP interactor 1)
- TLR4 (toll like receptor 4)
- TNFRSF1A (TNF receptor superfamily member 1A)

Gene list: myositis
An inflammatory process affecting the skeletal muscles. Causes include infections, injuries, and autoimmune disorders.. Inflammation of a muscle or muscle tissue. (Experimental Factor Ontology, EFO_0000783)
Link: http://compbio.charite.de/hpoweb/showterm?id=HP:0100614
